Transcription factor: KLF5 (KLF transcription factor 5)
Species: Homo sapiens
Database: ChEA3 tissue library, lymphatic
Content: genes co-expressed with the factor in samples of this tissue

Co-expressed genes (300):
KRT19 FGFR2 SMIM22 A2ML1 VTCN1 PCDHA11 PDZK1IP1 MUC16 SERPINB5 MUC1 TACSTD2 CXCL17 TMPRSS4 PGLYRP4 SERPINB4 PERP RP11-507K12.1 SLC44A4 IGFL1P1 PI3 NUS1P2 KLK8 KRT12 NHS MYO5B
UPK2 WFDC2 LYPD3 GRB7 SLC34A2 PPP1R1B HS6ST3 RAB25 GJB3 S100A2 BASP1P1 ELF3 SLPI MUC20 EPS8L1 EPCAM MSLN DLX3 TRIM29 BPIFA1 LCN2 CLDN10 SCEL AQP5 PRR15
LYPD2 CIMIP1 APOL1 CAPN13 PLEKHS1 PROM1 CYP2S1 PCDHB8 SH3RF2 STK35 GPRC5A ERBB2 CLIC6 SERPINB3 PPP1R14C TFAP2C DMKN HOXB9 SPINT1 CLDN3 TSPAN1 PRSS22 CEACAM5 CEACAM7 CEACAM6
C19orf33 MUC4 SCGB1A1 FTH1P5 NECTIN4 FOXR1 ATP6V1B1 LYZL1 SCGB2A1 PGAP3 MTCO1P12 FAM3B ABCA12 AC006262.11 PLS1 KRT4 GMNC NHSL3 RSPO4 PTPRU DEFB4A MIEN1 SLC6A14 BCL2L1 ESRP1
DNM1P34 RAPGEFL1 CDC50B SIX4 KRT80 FUT3 CLDN1 KLHDC7B AOC1 PLA2G3 ITGB6 HDAC1P1 PRKCI SH2D4A SFN CALB1 GCNT3 RP3-389A20.5 LAMB3 DUOXA1 ATP7B SLC52A3 CTAGE3P MTCO2P12 B3GNT3
EPHB3 RP11-191A15.1 LEMD1 ACKR2 ST6GALNAC1 RP5-926E3.1 CPA6 AC098592.7 C1orf226 GJB5 INAVA CLDN4 RP11-312A15.1 ARHGAP32 KRT23 CP GRHL3 YBX1P7 SERPINB11 CMYA5 SERTAD4 PCDHAC1 AGR3 PROM2 PCDHGC4
KLK5 NCCRP1 UPK3B DDR1 GABRP PIGR GNAS RP11-303G3.9 ADGRF1 HM13 S100A14 RARRES1 TNFRSF21 DSP VGLL1 NLRP2 GCNT1P3 RP11-424M22.1 HAPLN1 GAREM1 FGFBP1 EPHX3 CTB-95D12.1 PAX8 PAK6
C6orf132 REM1 CSTB LAMC2 PCDHAC2 FOLR1 RP13-644M16.5 CBLC RHPN2 LRP2 PCDHB6 PPL SPINT2 RCC2P6 FTH1 MCIDAS SIX1 B4GALT5 CCDC6 SULT2B1 GGT6 PIK3R3 CTD-2571E19.3 ALDH3B2 AC005033.6
CRABP2 SGPP2 TMC4 ZNF750 DSG2 IFI27 CD24 RP11-274J7.3 HID1 SAMD12 HDAC1P2 SCNN1A XDH RP11-8L18.2 KIAA1671 SALL4P7 SIX2 AHNAK2 ZNRF3 DLG5 SLC28A3 FXYD3 GPR20 NET1 PUM1
JUP PCDH1 ATP2A2 KLK11 RP11-48O20.5 CDK16 STARD3 WNT7B MISP MAL2 LYPD6B LAPTM4B SUSD2 FAT2 AC013410.2 CDC42EP4 ENPP3 RP11-306K13.1 EVPL ERMP1 TFG PHACTR3 CYP4Z1 ST14 KCNK1
EPB41L1 EMX2 ERBB3 RP11-112L18.1 IGFBP3 VAPB ABCA13 SACK1H STAU1 ROS1 SLC9A2 PRDM6 PCDHA6 CRHR1 KRT18 SLC4A11 SGPL1 PGCKA1 SLC11A2 AGR2 WWC1 CDH12 ARHGAP8 KRT17 CNKSR1
RP11-428P16.2 SLC5A1 MYH14 FERMT1 PRIMA1 ZBTB7C TNS4 KLK7 DAG1 LRATD1 KCTD1 KLK6 MECOM CFTR AC002075.3 PIGT IGFL1 TGM1 UPK1B NEBL TMED10 OR11L1 DTX4 PKP4 MTND5P30
